# regulation of cell population proliferation

Organism: Gallus gallus
Source: Gene Ontology annotations
Aspect: biological process
Further genes annotated only to more specific terms: 546
Evidence codes: IBA biological aspect of ancestor; IEA electronic annotation; ISS sequence or structural similarity; TAS traceable author statement

Any process that modulates the frequency, rate or extent of cell proliferation.

Genes annotated directly (3):
- TLDC1 (TBC/LysM-associated domain containing 1): involved in, IEA; ISS
- TGFB2 (transforming growth factor beta 2): involved in, TAS PMID:15828015; ISS; IBA; IEA
- SIX3 (SIX homeobox 3): involved in, IEA; ISS

Genes annotated directly: involved in, IEA (37):
- DNAJA3 (DnaJ heat shock protein family (Hsp40) member A3)
- IER5 (immediate early response 5)
- INHA (inhibin alpha subunit)
- CIB1 (calcium and integrin binding family member 1)
- GHRL (ghrelin/obestatin prepropeptide)
- TCFL5 (transcription factor like 5)
- BMPR2 (bone morphogenetic protein receptor type 2)
- KSR1 (kinase suppressor of ras 1)
- SQLE (squalene epoxidase)
- NACC2 (NACC family member 2)
- CDK6 (cyclin dependent kinase 6)
- JUP (junction plakoglobin)
- NPM1 (nucleophosmin)
- AVPR1B (arginine vasopressin receptor 1B)
- JAG1 (jagged canonical Notch ligand 1)
- FES (FES proto-oncogene, tyrosine kinase)
- TMIGD1 (transmembrane and immunoglobulin domain containing 1)
- TIAL1 (TIA1 cytotoxic granule associated RNA binding protein like 1)
- ATG13 (autophagy related 13)
- COL18A1 (collagen, type XVIII, alpha 1)
- HP1BP3 (heterochromatin protein 1 binding protein 3)
- SIRT1 (sirtuin 1)
- ERBB2 (erb-b2 receptor tyrosine kinase 2)
- ERBB3 (erb-b2 receptor tyrosine kinase 3)
- SHH (sonic hedgehog)
- MZB1 (marginal zone B and B1 cell specific protein)
- CLU (clusterin)
- SAV1 (salvador family WW domain containing protein 1)
- JAG2 (jagged canonical Notch ligand 2)
- RNF126 (ring finger protein 126)
- CCDC88A (coiled-coil domain containing 88A)
- PID1 (phosphotyrosine interaction domain containing 1)
- KCNH1 (potassium voltage-gated channel subfamily H member 1)
- S100A11 (S100 calcium binding protein A11)
- BIRC6 (baculoviral IAP repeat containing 6)
- TRNP1 (TMF1-regulated nuclear protein 1)
- HRAS (HRas proto-oncogene, GTPase)

Genes annotated directly: involved in, IBA (18):
- BRICD5 (BRICHOS domain containing 5)
- STAT5A (signal transducer and activator of transcription 5A)
- STAT3 (signal transducer and activator of transcription 3)
- TNFRSF9 (TNF receptor superfamily member 9)
- GKN2 (gastrokine 2)
- TGFB1 (transforming growth factor beta 1)
- STAT6 (signal transducer and activator of transcription 6)
- TFAP2C (transcription factor AP-2 gamma)
- JUND (JunD proto-oncogene, AP-1 transcription factor subunit)
- ALK (ALK receptor tyrosine kinase)
- STAT4 (signal transducer and activator of transcription 4)
- BCL6 (BCL6 transcription repressor)
- LTK (leukocyte receptor tyrosine kinase)
- JUN (Jun proto-oncogene, AP-1 transcription factor subunit)
- TFAP2D (transcription factor AP-2 delta)
- TGFB3 (transforming growth factor beta 3)
- STAT1 (signal transducer and activator of transcription 1)
- STAT2 (signal transducer and activator of transcription 2)

Identifier: GO:0042127
Parent terms: is a regulation of cellular process
Regulates: regulates cell population proliferation
Child terms with annotated genes: regulation of growth plate cartilage chondrocyte proliferation (2); positive regulation of cell population proliferation (350); negative regulation of cell population proliferation (231); regulation of mesenchymal cell proliferation (5); regulation of skeletal muscle cell proliferation (8); regulation of osteoblast proliferation (14); regulation of fibroblast proliferation (24); regulation of smooth muscle cell proliferation (50); regulation of epithelial cell proliferation (112); regulation of cardiac muscle cell proliferation (14); regulation of glial cell proliferation (6); regulation of fat cell proliferation (5); regulation of leukocyte proliferation (79); regulation of hair follicle cell proliferation (1); regulation of cell proliferation in bone marrow (1); regulation of stem cell proliferation (17); regulation of glomerular mesangial cell proliferation (3); regulation of chorionic trophoblast cell proliferation (1); regulation of cell proliferation involved in heart morphogenesis (7); regulation of neural precursor cell proliferation (27); regulation of myoblast proliferation (9)
